amide transmembrane transporter activity (GO:0042887)
Caenorhabditis elegans, WormEnrichr library Coexpression Predicted GO Molecular Function 2018

Set type: genes predicted for the term from their co-expression with genes already linked to it

Genes (89):
- aat-6 (Amino acid transporter protein 6)
- AC3.5 (Aminopeptidase;Aminopeptidase-like protein AC3.5)
- ads-1 (Alkyldihydroxyacetonephosphate synthase)
- alh-3 (10-formyltetrahydrofolate dehydrogenase)
- alh-6 (Aldehyde dehydrogenase domain-containing protein;L-glutamate gamma-semialdehyde dehydrogenase)
- anmt-3 (Nicotinamide N-methyltransferase-like)
- asb-2 (ATP synthase F(0) complex subunit B2, mitochondrial)
- asg-2 (putative ATP synthase subunit g 2, mitochondrial)
- atgp-1 (Aamy domain-containing protein;alpha-glucosidase)
- best-14 (Bestrophin homolog 14)
- C05C8.7 (mannose-6-phosphate isomerase)
- C18B2.5 (G domain-containing protein)
- C26B9.5 (Serine protease K12H4.7)
- C31H5.6 (BAAT/Acyl-CoA thioester hydrolase C-terminal domain-containing protein;BAAT/acyl-CoA thioester hydrolase protein)
- cah-4 (Alpha-carbonic anhydrase domain-containing protein)
- cal-5 (EF-hand domain-containing protein)
- ceeh-1 (Epoxide hydrolase 1)
- cept-1 (diacylglycerol cholinephosphotransferase)
- cpr-5 (Cathepsin B-like cysteine proteinase 5)
- cpz-2 (cathepsin X)
- csq-1 (Calsequestrin)
- ctsa-2 (Carboxypeptidase)
- ctsa-3.1 (Serine carboxypeptidase ctsa-3.1)
- daf-22 (Non-specific lipid-transfer protein-like 2)
- dhs-21 (L-xylulose reductase)
- egl-15 (Myoblast growth factor receptor egl-15;receptor protein-tyrosine kinase)
- egl-44 (TEA domain-containing protein;Transcription enhancer factor-like protein egl-44)
- elo-2 (Long chain fatty acid elongase 2)
- endu-1 (Endoribonuclease endu-1)
- exc-15 (NADP-dependent oxidoreductase domain-containing protein)
- F22E12.1 (BPTI/Kunitz inhibitor domain-containing protein)
- F26E4.3 (putative peptidase C1-like protein F26E4.3)
- F32H5.1 (Peptidase C1A papain C-terminal domain-containing protein)
- fut-1 (Alpha-(1,3)-fucosyltransferase fut-1)
- gba-1 (Putative glucosylceramidase 1)
- gcst-1 (Aminomethyltransferase)
- glna-2 (Putative glutaminase 2;glutaminase)
- glt-1 (Excitatory amino acid transporter)
- got-1.2 (Aspartate aminotransferase, cytoplasmic)
- gpa-17 (G Protein, Alpha subunit)
- gsnl-1 (Gelsolin-like protein 1)
- gst-36 (putative glutathione S-transferase gst-36)
- gta-1 (putative 4-aminobutyrate aminotransferase, mitochondrial)
- haao-1 (3-hydroxyanthranilate 3,4-dioxygenase)
- haf-4 (ABC-type antigen peptide transporter)
- haf-9 (ABC-type antigen peptide transporter)
- hex-2 (beta-N-acetylhexosaminidase)
- hmit-1.3 (Proton myo-inositol cotransporter hmit-1.3)
- inx-12 (Innexin-12)
- inx-13 (Innexin)
- inx-15 (Innexin)
- inx-16 (Innexin-16)
- inx-17 (Innexin-17)
- inx-5 (Innexin-5)
- K07E3.4 (formate--tetrahydrofolate ligase)
- kgb-1 (GLH-binding kinase 1)
- lev-11 (Levamisole resistant protein 11;Tropomyosin;Tropomyosin isoforms a/b/d/f;Tropomyosin isoforms c/e)
- mca-2 (Calcium-transporting ATPase)
- mct-3 (Major facilitator superfamily (MFS) profile domain-containing protein)
- mct-4 (MFS domain-containing protein;Major facilitator superfamily (MFS) profile domain-containing protein)
- mdl-1 (Mad-like protein 1)
- nac-1 (Sodium-dependent low-affinity dicarboxylate transporter 1)
- nhr-8 (Nuclear hormone receptor family member nhr-8)
- nhx-2 (Na(+)/H(+) exchanger protein 2)
- nkb-3 (Sodium/potassium-transporting ATPase subunit beta;putative sodium/potassium-transporting ATPase subunit beta-3)
- pcp-1 (Putative serine protease pcp-1)
- pept-1 (Peptide transporter family 1)
- pmt-1 (Phosphoethanolamine N-methyltransferase 1)
- qdpr-1 (Dihydropteridine reductase)
- R07E3.1 (Papain family cysteine protease;Pept_C1 domain-containing protein)
- R09F10.1 (Papain family cysteine protease)
- rhr-1 (Ammonium transporter AmtB-like domain-containing protein)
- sdha-1 (Succinate dehydrogenase)
- soc-2 (Leucine-rich repeat protein soc-2)
- trak-1 (HAP1 N-terminal domain-containing protein)
- ugt-48 (Putative UDP-glucuronosyltransferase ugt-48)
- unc-43 (Calcium/calmodulin-dependent protein kinase II association-domain domain-containing protein;Calcium/calmodulin-dependent protein kinase type II)
- vha-11 (V-type proton ATPase subunit C)
- vha-12 (V-type proton ATPase subunit B 1)
- vha-16 (V-type proton ATPase subunit)
- vha-4 (V-type proton ATPase 21 kDa proteolipid subunit c'')
- vha-5 (V-type proton ATPase 116 kDa subunit a 2)
- W02B12.1 (Lipase_GDSL domain-containing protein)
- Y105C5A.24 (Protein kinase domain-containing protein)
- Y32F6A.4 (Amino acid transporter transmembrane domain-containing protein)
- ZC443.1 (NADP-dependent oxidoreductase domain-containing protein)
- zipt-13 (Zrt (ZRT), Irt- (IRT-) like Protein Transporter)
- zmp-3 (Matrix metalloproteinase-C)
- zyx-1 (Zyxin)
